Disease: Lysosomal Storage Diseases
Species: Homo sapiens
Database: DisGeNET, all sources
UMLS: C0085078
Class: Disease or Syndrome

Score 0.1 to 0.3 (23):
SLC17A5, FCGR2B, AGA, ARSA, ARSB, CLN3, GALNS, GBA1, GBA1LP, GLA, GLB1, GRN, GUSB, IDS, IDUA, NPC1, SGSH, SI, SMPD1, MGAM, NPC2, OGA, MCOLN1

Score below 0.1, mostly text-mined (107):
TFEB CTNS NAGLU GALC PPT1 RPS27 TTK MPEG1 CHIT1 DNASE1L3 GAA MAN2B1 SNCA GNPTAB ASAH1 TPP1 HEXA CTSA PSAP MFSD8 CTSB FUT1 MANBA NEU1 GNPTG
ALAS2 CAV2 CLCN7 ELF3 CLN8 GNS HSPA4 LIPA PPT2 ATP13A2 OSTM1 MCOLN3 MCOLN2 H19 SUMF1 ACP5 ACTB PLIN2 AFP ANGPT2 APP BNIP3 BNIP3L BTN1A1 C5AR1
VPS51 CAPN3 CD1B CD1D CD34 CLCN6 COX4I1 CTSD ELF4 FBN2 FHL3 MTOR FUCA1 HTT HEXB HHEX HSD17B1 HYAL1 IGF2R KCNH2 LAMP2 MEFV PIP4K2A PLP1 PPARA
PRKAA1 PRKAA2 PRKAB1 SHH SSTR2 TP53 VEGFA EEA1 XPR1 STX8 FIG4 EDIL3 GPNMB ARSG PIK3R4 GAL RMDN1 SLC66A1 CLN6 RMDN3 SLC29A3 SYBU VPS11 ABHD6 TBCK
RMDN2 ARSK KCTD7 UNC13D PCSK9 ARSI CAPN8
